# palmoplantar keratoderma-deafness syndrome

Organism: Mus musculus
Source: Alliance of Genome Resources disease annotations
Evidence codes: IEA electronic annotation

A syndrome characterized by sensorineural hearing loss and progressive hyperkeratosis of the palms and soles that has material basis in heterozygous mutation in the GJB2 gene on chromosome 13q12.11.

Associated genes (1):
- Gjb2 (gap junction protein, beta 2): implicated via orthology, IEA based on GJB2 (Hsa)

Identifier: DOID:0111505
Synonyms: diffuse palmoplantar keratoderma with deafness; focal palmoplantar keratoderma with sensorineural deafness; hereditary palmoplantar keratoderma with deafness; Palmoplantar Hyperkeratosis-Deafness Syndrome; Palmoplantar Hyperkeratosis-Hearing Loss Syndrome; palmoplantar keratoderma and sensorineural deafness
Parent terms: is a autosomal dominant disease; is a sensorineural hearing loss; is a syndrome; is a palmoplantar keratosis
